OXPRENOLOL
Homo sapiens, Probes & Drugs

Targets (12):
- AMPC: biochemical pActivity 5.25
- HTR2A (5-hydroxytryptamine receptor 2A): biochemical pActivity 4.77
- ADRB1 (adrenoceptor beta 1): antagonist; biochemical pActivity 8.18; drug target
- HTR1A (5-hydroxytryptamine receptor 1A): biochemical pActivity 6.15
- SLC22A1 (solute carrier family 22 member 1): cellular pActivity 4.54
- ADRA1A (adrenoceptor alpha 1A): biochemical pActivity 5.52; cellular pActivity 5.08
- ADRB2 (adrenoceptor beta 2): antagonist; biochemical pActivity 8.33
- HTR1B (5-hydroxytryptamine receptor 1B): biochemical pActivity 6.76
- CYP2D6 (cytochrome P450 family 2 subfamily D member 6 (gene/pseudogene)): biochemical pActivity 5.1
- SLC6A4 (solute carrier family 6 member 4): biochemical pActivity 4.6
- CYP1A2 (cytochrome P450 family 1 subfamily A member 2): biochemical pActivity 5.3
- LMNA (lamin A/C): biochemical pActivity 6.9
